PD187409
Homo sapiens, Probes & Drugs

Targets (11):
- HDAC5 (histone deacetylase 5): cellular pActivity 7.47
- HDAC11 (histone deacetylase 11): cellular pActivity 7.47
- HDAC9 (histone deacetylase 9): cellular pActivity 7.47
- HDAC1 (histone deacetylase 1): cellular pActivity 7.47
- HDAC3 (histone deacetylase 3): cellular pActivity 7.47
- HDAC2 (histone deacetylase 2): cellular pActivity 7.47
- HDAC4 (histone deacetylase 4): cellular pActivity 7.47
- HDAC8 (histone deacetylase 8): cellular pActivity 7.47
- HDAC10 (histone deacetylase 10): cellular pActivity 7.47
- HDAC7 (histone deacetylase 7): cellular pActivity 7.47
- HDAC6 (histone deacetylase 6): cellular pActivity 7.47
